MAP kinase activity
Homo sapiens, Gene Ontology annotations

Catalysis of the reaction: protein + ATP = protein phosphate + ADP. This reaction is the phosphorylation of proteins. Mitogen-activated protein kinase; a family of protein kinases that perform a crucial step in relaying signals from the plasma membrane to the nucleus. They are activated by a wide range of proliferation- or differentiation-inducing signals; activation is strong with agonists such as polypeptide growth factors and tumor-promoting phorbol esters, but weak (in most cell backgrounds) by stress stimuli.

Identifier: GO:0004707
Synonyms: ERK1; mitogen activated kinase activity
Parent terms: is a protein serine/threonine kinase activity
Child terms with annotated genes: JUN kinase activity (3)
Aspect: molecular function
Evidence codes: IDA direct assay; IEA electronic annotation; ISS sequence or structural similarity; NAS non-traceable author statement; TAS traceable author statement

Genes annotated directly (15):
- MAPK15 (mitogen-activated protein kinase 15): enables, IDA PMID:11875070; IEA
- MAP3K7 (mitogen-activated protein kinase kinase kinase 7): enables, IDA (has input MAPK8) PMID:11865055
- MAPK12 (mitogen-activated protein kinase 12): enables, TAS PMID:10848581; IEA
- MAPK13 (mitogen-activated protein kinase 13): enables, IDA PMID:10066767; IDA PMID:11500363; IDA PMID:9207191; IDA PMID:9218798; 4 more
- MAPK11 (mitogen-activated protein kinase 11): enables, IDA PMID:10330143; IDA PMID:8663524; IEA
- MAPK10 (mitogen-activated protein kinase 10): enables, IEA
- MAPK4 (mitogen-activated protein kinase 4): enables, TAS PMID:7969157; IEA
- MAPK14 (mitogen-activated protein kinase 14): enables, IDA PMID:10330143; IDA PMID:20932473; IDA PMID:7997261; IEA
- MAPK9 (mitogen-activated protein kinase 9): enables, IEA
- MAPK3 (mitogen-activated protein kinase 3): enables, NAS PMID:7687743; IDA PMID:8388392; IEA
- MAPK8 (mitogen-activated protein kinase 8): enables, IEA
- MAPK1 (mitogen-activated protein kinase 1): enables, TAS PMID:10706854; IDA (part of positive regulation of cholesterol biosynthetic process; has input SREBF2; directly positively regulates DNA-binding transcription factor activity, RNA polymerase II-specific) PMID:38503280; IDA PMID:38503280; TAS; 2 more
- MAPK6 (mitogen-activated protein kinase 6): enables, IEA; ISS
- MAPK7 (mitogen-activated protein kinase 7): enables, TAS PMID:7646528; IEA
- NLK (nemo like kinase): enables, IEA; ISS
